inositol-1,4,5-trisphosphate 3-kinase activity
Candida tropicalis MYA-3404, Gene Ontology annotations

Catalysis of the reaction: 1D-myo-inositol 1,4,5-trisphosphate + ATP = 1D-myo-inositol 1,3,4,5-tetrakisphosphate + ADP + H+.

Identifier: GO:0008440
Parent terms: is a inositol trisphosphate kinase activity
Aspect: molecular function
Evidence codes: IEA electronic annotation

Genes annotated directly (2):
- KCS1 (inositol polyphosphate kinase): enables, IEA
- IPK2 (inositol polyphosphate multikinase): enables, IEA
